BRD4 (bromodomain containing 4) (part 8 of 18)
Homo sapiens, GTRD 20.06

Method: at least one ChIP-seq meta-cluster of the factor in the promoter, -1000 to +100 bp from the transcription start site

Bound genes, continued:
AC007639.1, SPAG9, DENND1C, MIR7111, CXXC4-AS1, VWC2, KLHL6-AS1, ENSG00000236677, AC025280.2, LINC02193, ENSG00000243307, AC018645.3, ENSG00000235522, RGS1, ENSG00000249081, AC023449.2, NDRG3, KCNIP3, OTUD7A, LGALS9B, ENSG00000258813, AC004888.1, NOTCH2NLA, MRGPRD, MSC-AS1,
AC078962.2, TMEM100, RN7SL720P, FNTB, MIR6775, ENSG00000261868, ENSG00000265469, RPS27AP4, ZNF233, ENSG00000225914, KLHL36, RASSF1-AS1, OPRL1, ZNF892, AL136172.1, LOC124900536, BMPR1A, SLC60A2, MAST3, RHBDL1, ENSG00000231095, AP001208.1, CACNA1E, LOC100289479, ENSG00000269945,
ENSG00000274019, AC135050.3, RNU4-12P, QDPR, CLEC19A, ENSG00000235786, RPL5P9, ZBTB47, SEC11A, ENSG00000248999, FHL3, GOLT1A, LOC107984851, ENSG00000226427, AC002401.3, ENSG00000279523, ENSG00000256356, ENSG00000230438, RANBP3-DT, TMEM225B, SNORD56, ADAP2, GAS2L1, ENSG00000228288, ENSG00000224829,
AL031963.1, RNY1P7, CBLN4, AL121580.1, RNA5SP43, ENSG00000234702, ENSG00000253882, MIR627, TMTC3, LZTS2, FGD3, CIAO2B, RGS13, LSM2, RPS10, RPL34P1, RASAL3, RXYLT1, IL1A, AL451140.1, RNU6-635P, ENSG00000259750, ENSG00000128692, AL513321.2, C10orf105,
ENSG00000270228, ZNF799, ENSG00000225259, UTS2, RCAN3, NIN, OR9A2, KARS1, GDF3, LOC101930028, ENSG00000279344, HTR7P1, ENSG00000237987, LOC347097, ENSG00000248795, AL160290.1, PRKG1, ITPK1, FIGNL1, LINC02517, MGAT1, LINC01514, AL157400.5, ENSG00000222974, AC078778.1,
ENSG00000260174, RNU6-228P, PYDC2, HELZ2, ENSG00000214018, ENSG00000268364, RPL37A-DT, CH25H, GRB2, HMOX1, DNASE2, LOC112268173, C9orf47, RNF167, LINC02612, LOC105378209, NUCLEOLIN, HRH2, ENSG00000235020, SHISA9, MTRES1, LINC02927, RNU6-844P, ENSG00000236790, NCBP2AS2,
AL049870.3, AL118508.2, ENSG00000250603, SSBP3, MIR513C, ITPK1-AS1, SLC2A1, RAB11FIP1, AC021785.1, RNA5SP386, MIR587, ENSG00000254183, ELL2P3, SPTBN1, ENSG00000260742, ENSG00000270202, AC015961.1, GPR199P, ENSG00000255234, BRD8, ENSG00000277171, ENSG00000255575, CABCOCO1, ENSG00000260828, ENSG00000267227,
ENSG00000255864, FGF14-AS2, SNORD70, AC024270.3, HTT-AS, LINC02941, TRBV20-1, BRD10, ENSG00000251735, MIR4677, YIPF6, UBE2E2, ENSG00000278973, JPH3, ENSG00000226666, RN7SKP277, SI, OR51C1, ZNF619, PRKD3-DT, ARL8B, BCL2, RLIG1, ENSG00000212051, MED13L,
LINC02702, MIRLET7C, ENSG00000232603, AL358613.2, ENSG00000244493, ENSG00000225475, CYB5R2, AL449266.1, PDXP-DT, PPP1R12B, ENSG00000250031, CCNK, ZBTB5, CPQ, ENSG00000272994, WASF2, AC013731.1, MPC1, AC091588.2, LOC284798, TMEM256P2, TLE1-DT, CTXN2, RN7SL162P, ANP32AP1,
ENSG00000227959, DCD, PDE4DIP, ABCC8, ENSG00000251357, RPL14P1, ENSG00000234595, KIF23-AS1, KLHL6, ZNF296, RNU6-584P, ENSG00000227747, AC004471.1, BRINP3-DT, ENSG00000248626, PHOSPHO2, SRPK2, NACAP6, RIPPLY3, TFRC, NDUFC1, RNU6-692P, ENSG00000267408, PHLDB3, MIR4798,
DYNC1LI1, URM1, DALRD3, DIP2C, TTC9-DT, BCL9, AC025031.3, TMEM229A, PSMD6-AS2, TTLL1, HUWE1, ENSG00000213735, LINC01730, SLC39A3, BX322559.1, AL512625.2, COMMD10, ENSG00000260874, LOC100286997, AC005529.1, PCNX3, ENSG00000151611, HSD3B7, WASH6P, DENND6B,
LINC00563, AC010198.1, ENSG00000260472, LINC00552, NFATC2IP-AS1, ENSG00000272078, ENSG00000258711, ENSG00000261315, RNY3P2, PI16, ENSG00000280306, ADGB, CPOX, ENSG00000283101, ENSG00000250346, SRP19, FAXC, ENSG00000224307, RPL12P22, ENSG00000253445, NCBP2, DCAF8-DT, ENSG00000232493, KCNT1, AC034102.7,
BEX5, CELA3A, MIR4427, HDAC8, WDR81, NELL2, AC087752.3, ADCY5, RTTN, TUFM, ENSG00000234192, TFDP1, THBS2, ENSG00000214106, WARS2, ANKRD36, LINC01091, BCO1, ENSG00000259702, SCN3A, LOC100130612, BRPF1, PDE7B-AS1, TOMM22, CPSF4L,
ENSG00000227842, KCNC4, RPS4XP11, HNRNPA0, RPL10L, RNA5SP67, GSTM5, OR6C75, MIR3177, EDN2, ENSG00000271077, ENSG00000261813, AL356309.2, LTA4H, AC063965.1, OSTN-AS1, AC016957.2, APOOP2, AC100781.1, ASCL1, LINC01016, RNU6-313P, DNAJB5, FOXD4, AL136964.1,
HMGCS1P1, F8, LINC02684, SMCHD1, MT-CYB, AC010737.1, AC116025.2, AC005906.2, ENSG00000267121, ENSG00000222460, PDLIM2, PLA2G4E, AL512357.1, BICDL1, AC004869.2, CCDC144A, HES1, ENSG00000233902, AC092168.2, ENSG00000248456, KRTAP3-2, HSD11B2, ENSG00000255074, MRPS23, ENSG00000255679,
DBNDD2, ENSG00000264589, RPL31P52, CLIC3, AL662791.1, LDB3, ENSG00000271423, AC015712.1, ENSG00000283620, SLC35D2, ATP6V0D1-DT, ENSG00000241202, ENSG00000236818, NARS1P2, GMCL1, MARVELD1, AC109492.1, HAS1, MBL3P, WDR37, PRPF19, LRRC10, AC131235.3, ENSG00000267881, SCTR-AS1,
DBIL5P, LINC02621, RPL31P44, FAM90A26, SEC14L5, ENSG00000232474, ENSG00000272259, ENSG00000271180, NUDT15, GORASP2, AL359693.1, ENSG00000279758, LRRC77P, ENSG00000255146, LRRC23, Z99916.1, FAM66C, ENSG00000279023, CRISP3, COMMD5, ZNF382, AL137246.2, ENSG00000232787, AC034114.2, TSGA10IP,
AL732292.2, NT5DC3, ENSG00000259375, AC005921.2, AC008676.1, SLC28A1, STH, ENSG00000253483, SYNE3-AS1, BABAM1, H2BC21, GTF3C2-AS2, AL353813.1, ENSG00000236751, TMEM72, ZNF818P, ZDHHC9, ST3GAL3, RPS8P6, TRAJ45, C16orf89, RN7SL542P, ENSG00000213144, ENSG00000235819, CCDC148,
YWHAQ, RPS27AP16, TRBD1, ENSG00000252211, RPEP6, ENSG00000279305, SOD1, POGK, ENSG00000225039, BISPR, AL022100.2, IGHV1-69-2, CRIP1P3, ENSG00000259021, PTK2, AC012254.3, ARMCX5, RPS27AP9, ABLIM3, SSX1, SERGEF, RPS6KB2, ENSG00000259413, C4orf17, OR9M1P,
H3C9P, ZNF566-AS1, IVL, MIR1915HG, HEATR6, THADA, ENSG00000250313, MAPKAPK5-AS1, AP001005.3, MTRF1LP1, GAS1RR, RNA5S12, LOC124906346, SIDT1, IGHD3-22, EMP1, ENSG00000256098, LOC100128674, ENSG00000203709, PARP9, AC006947.1, ASS1P7, RNF14P4, AL133406.3, HLA-K,
AC015574.1, AC106900.1, ENSG00000243531, C19orf38, AC007349.1, IGHV3-63, RPS16P2, AC087863.2, PCDHB4, PIGQP1, KRTAP12-3, RNU6-969P, HDGFL1, ZNF532, DPH6, ENSG00000259688, ARFRP1, BOLA2P3, ENSG00000279718, COG2, TRPC6P9, AC009407.1, ENSG00000253680, LOC124900500, UNC93A,
TMEM131L, ZNF436, ALDH1B1, NPC1L1, ZNF212, ENSG00000255035, FCRLA, SLC25A36, ENSG00000257360, ENSG00000259763, TRMT13, BTLA, AC004839.2, ENSG00000223485, GFI1B, LINC00106, ENSG00000222604, AL022323.2, ENSG00000275386, LIG1, ENSG00000232646, ENSG00000268784, ENSG00000237931, ENSG00000251001, HACD1,
UFD1-AS1, ACTL8, ENSG00000232634, NLRC5, ENSG00000229671, FOXL2NB, ENSG00000225334, SDCBP2-AS1, FGF19, ENSG00000254215, MIR1271, CR382287.2, ENSG00000215893, NDE1P2, LINC01266, RNU6-582P, SIAH2, MIR4456, ENSG00000233974, HBD, AL160035.1, MIR130A, ENSG00000229785, SNORD20, ENSG00000228721,
GIMAP5, AL365258.1, MCF2L2P1, CTPS1, ENSG00000256810, ENSG00000224407, CA9, PTCRA, AP000424.2, SCARA5, ENSG00000278954, IFNK, SNORD115-8, ATG101, TRAJ18, CCDC183-AS1, ENSG00000228432, HACD2, ENSG00000283201, MIR559, LINC02249, AP001116.1, PHACTR3, UBLCP1, PIGO-AS1,
ZBTB32, LDAF1, C1RL, FUNDC1, ENSG00000263343, NDN, AC073525.1, ENSG00000227907, RNF126, AL162725.2, FGFBP2, RSBN1, LOC124900227, MAPKAPK3, RPLP2P4, AL008638.1, AC016737.2, AC139530.3, ENSG00000227785, PSMA2P3, HAR1B, ENSG00000237027, AP005432.2, ENSG00000258463, PRG2,
ENSG00000280649, RPS24P12, DUOX2, SPATA16, ACTA1, SLC6A18, HLA-DRB1, TMPRSS11A, MIR4667, HOXC4, ENSG00000272916, ORC4, RN7SKP248, RPL29P21, SNORD114-23, AL050343.3, RIC8B, CYP4X1, PCNPP2, AC022762.2, AC010319.5, ENSG00000281880, NTSR1, LINC00216, ENSG00000212127,
RSPRY1, MMRN2, ANKLE1, ENSG00000271114, MIR378A, CCL1, ITGA1, OR14I1, AL158055.1, MTDHP1, PIP4K2A, CIBAR1P2, PATL2, AC106744.1, NFIB-AS1, AC095050.1, LIFR, PRKDC, NIT1, ENSG00000232515, ENSG00000246627, ULBP1, ENSG00000231675, ENSG00000253841, ENSG00000228420,
GLB1L, IGHVII-22-1, RIOK1, AL356753.1, ENSG00000278985, LOC102724220, LOC124900310, ENSG00000264930, BPNT1, PARVG, COQ3, TVP23A, RBM45, IFIT3, ENSG00000230097, ENSG00000133475, ENSG00000253997, GPR15, LOC124906140, AL611929.1, ENSG00000238108, SAXO4, ENSG00000270308, ELOVL1, FIRRE,
OR3A3, ACOXL, BCKDHA, AC007106.1, PALM3, CYP2B6, AP000866.6, RN7SL665P, CD274, ENSG00000276067, UPP2-IT1, RP9P, H4C11, ENSG00000236409, ZNF623, HSPA5-DT, CUX2, ENSG00000201308, AP001476.2, ENSG00000283064, ENSG00000274605, PPP3CA, Vault, LOC102723944, RNU1-132P,
PCDHAC2, LINC01455, STAC2, KRT80, MIR1972-1, TECPR1, ENSG00000279771, ENSG00000233255, ENSG00000235082, ENSG00000271509, INPP5J, LINC01198, MED23, ENSG00000213118, GLT8D1, TMPRSS3, GTF3C4, AC037441.2, ENSG00000229742, Z69733.1, KIF18A, CD8B2, LOC105372066, RPL37P7, ZNF740,
Z99943.1, AC093627.3, ENSG00000280241, IGHVIII-82, ACBD5, JADE2, MAP4, ENSG00000279353, ENSG00000228141, COA7, TRAPPC2LP1, ZNF132, CHGA, TANC2, ENSG00000241418, WDR53, ENSG00000270966, AC138331.1, UGT2B4, AC064834.1, AC100810.3, RNU6-383P, LOC105371046, ENSG00000213050, PTCH2,
EPN3, MEIS1-AS2, ENSG00000254467, ENSG00000279694, MED15, CDC14A, ENSG00000256100, ENSG00000214369, ENSG00000198526, AC122108.1, MRPS24, LIMCH1, ELAC2, AC067852.3, ENSG00000279139, C19orf48P, AL121970.1, ENSG00000255207, SUMO4, PCDHB14, RPS26P23, ENSG00000205361, ENSG00000264281, AC009320.1, CCDC22,
NAIP, LCMT1-AS2, PTGDR, ENSG00000224195, ENSG00000271495, ENSG00000280158, AL136982.3, STAG1, IFNWP19, TRBV6-4, KATNB1, OTOF, ASS1P12, COX7BP4, BLACAT1, CCNB1IP1, TRAJ10, RPS2P55, TNFSF14, BCKDHB, ENSG00000230564, LOC112268431, NMRAL1, OR6B3, KATNAL2,
UNC5D, EEF1A1P36, ENSG00000271418, RNU6ATAC38P, PCDHGB8P, RPL21P19, H2AC9P, LOC100287430, NDRG1, MYO1D, AC113194.1, SIRPA, CABIN1, DXO, AC020934.2, ENSG00000258130, ENSG00000267398, RPL21P60, KLK15, ICMT, ENSG00000259257, PLAGL1, PLAC9, ENSG00000259843, SLC5A5,
ENSG00000253711, SPEN, SLC25A51, AC009120.4, ENSG00000264341, AC007403.1, ENSG00000220924, ENSG00000250091, AL365330.1, LINC00466, SVIL, ENSG00000230932, ENSG00000238038, AC024361.3, WDFY1, ENSG00000279283, AC002511.1, ENSG00000283525, AC100807.2, AC091053.1, CXCL9, NR1H4, AL392089.1, P2RY6, ENSG00000251196,
EXD3, U2AF1, KDELR3, ENSG00000248711, VAPA, TRAV40, EXO1, AC008993.3, ENSG00000259215, MIAT, RN7SL55P, ENSG00000226536, ENSG00000178636, ZNF513, AC116348.3, ENSG00000268751, IGSF9B, KLRC4, AP000688.3, TSC22D4, PSMC1P10, INTS2, ENSG00000280166, FKBP4P6, NUBP2,
HTR2B, ENSG00000257912, LOC124906013, CFLAR, ENSG00000201510, RNU1-96P, PPP1R1B, AC091062.1, RN7SKP135, AL022328.1, VAX1, TAF1A, ENSG00000269188, HAUS5, ENSG00000271426, AL355974.1, NPSR1, KRT33B, RSRC2, ENSG00000235901, ENSG00000268400, ENSG00000278026, AC090948.2, AC004233.1, SRSF4,
ENSG00000249981, AP000959.1, EFL1P2, DBF4, LOC124902815, ENSG00000267376, STON1-GTF2A1L, SLC1A5, ENSG00000220139, MAST2, MIR26A1, MMRN1, ENSG00000253330, UVSSA, NBPF20, ZSCAN16, ENSG00000280062, ENSG00000256347, CLEC2D, RPL26P19, KCNK5, TMEM250, BLNK, AL355095.1, CCT6B,
ENSG00000228191, LAMTOR4, RPS18P12, NPAT, AC136698.1, ENSG00000274666, RBBP7, SLC4A1, HMGB1P7, PTGIS, SYF2P2, AIG1, RPS12P13, TMEM212, RPS26P48, RNU1-18P, GSTCD, PATL1, PNPO, FMR1-AS1, CXCR6, LOC100419356, OAS2, ERC2-IT1, ENSG00000224318,
ENSG00000272967, NBPF14, MIR1273C, RNASEH1-DT, ENSG00000279046, PIH1D2, ENSG00000261304, ENSG00000262898, ENSG00000244652, GPHA2, ENSG00000237753, AC027279.2, TEKT5, GHRHR, ENSG00000279370, AL136131.3, FAM234B, AL356481.2, SRGAP1, ENSG00000215482, MIR920, PCDHGB7, FAM86B2-DT, AC111170.2, AP001893.3,
CNIH4, ENSG00000228806, ENSG00000229068, ENSG00000267436, TRIM39-RPP21, AL442067.2, CAP1P2, ZC3H13, LRRC61, TRPV5, TRAV8-3, KIF3A, ACOT8, SPANXN4, ENSG00000230612, RN7SL854P, LRRC10B, MIR542, GABRD, MT1E, FLVCR2, ENSG00000279005, ENSG00000277447, RBM34, DNAAF8,
ENSG00000258995, KRT8P36, LINC01891, GOT1, RNU5D-2P, ENSG00000245750, ENSG00000270849, ENSG00000238072, AL365205.3, TRGV10, ENSG00000279524, ENSG00000279767, LOC101928850, SIRPB1, ENSG00000235586, TICRR, ENSG00000270761, ENSG00000255045, CLN6, AL359397.2, IMPA2, ENSG00000206828, HSPD1P14, AC091564.3, RPL31P42,
NKX2-4, LOC124900481, AL133260.2, LOC105375224, SENCR, MPND, MEF2D, MCOLN2, MIR188, RNU6-756P, ZNF415P1, LINC01480, ENSG00000261782, MIR4740, GCN1, MIR629, DEFB136, MIR152, OAZ3, LOC124905269, LOC105375556, KRT75, ATF3, IGKJ4, ENSG00000239559,
MRPS21, ZNF831, ENSG00000242326, ENSG00000271232, AC006305.1, TEK, PFKFB4, H2BC13, MTOR, ENSG00000262526, ENSG00000251187, AP4M1, TRAJ40, LRRTM3, AC078820.1, RPL7P44, ENSG00000274579, ENSG00000225448, IGLVI-70, LOC100422106, LOC100420321, MIR432, ENSG00000235079, SPG11, ENSG00000275406,
HSPA5, ELOVL5, SLC5A1, ENSG00000258465, LYZ, ENSG00000278971, NPW, DMAC2L, TRMO, ENSG00000278949, AC011726.3, KCNMB4, ENSG00000260233, DIPK1C, C19orf53, ENSG00000230630, SNRPA1-DT, ENSG00000218233, ENSG00000254332, LOC729732, UBE2D2, ENSG00000238266, AC104794.2, KRT73-AS1, ENSG00000235636,
TRAV38-2DV8, AL162426.1, ENSG00000233328, SLC2A9-AS1, AC006511.4, AC005736.2, ENSG00000254064, ZNF660, HOXB8, ENSG00000103472, TMEM120A, RNA5SP432, HDGFL2, TM9SF4, SLC25A20, RNA5SP25, ENSG00000237849, ENSG00000248949, GAMT, IGHV3-19, FKTN, ENSG00000283143, ATL1, MTCO3P46, UPF2,
AC133644.2, LRRC40, LOC101928499, ENSG00000269388, CEP152, CHL1, RPP30, LOC100421246, RN7SL183P, ENSG00000279700, IGLV3-10, NDUFB5P2, ENSG00000270655, KRT4, TRAV23DV6, RNU7-160P, PPP1R21, DEPDC1-AS1, LINC02654, UBE2V1P5, HSPA4, AFG2A, ZSWIM6, ENSG00000257137, SLC26A1,
ENSG00000235500, IGSF21, MIR592, USP37, NDUFAF6, DUS1L, ENSG00000229466, AC138207.4, SIX5, ERLIN1, RAP1GAP2, AC114741.1, AL162385.2, ENSG00000224856, AC012668.2, SIRLNT, TAF15, LOC124900299, RNA5SP205, PIGF, AL354919.2, OGFR-AS1, AL929236.1, ATP5F1E, RASA4,
RPL35AP30, NRSN2-AS1, HENMT1, ENSG00000280059, AC004975.2, CCDC170, ASB1, AC010145.1, RN7SL121P, RNU6-21P, AC254562.3, APRT, ENSG00000230400, ENSG00000268643, SLFN12, MRPL47, TTR, AL109954.1, ENSG00000239607, ENSG00000256827, PDPR2P, AL022310.1, PKMP3, NUP214, ENSG00000226933,
AC012462.2, USP16, BTBD19, RASGRP1, NAB1P1, TRPC4, LINC01074, EPPIN-WFDC6, LINC01121, MUTYH, RPS26P46, RNU105C, KPTN, ENSG00000234819, SERPINE3, MRGPRF-AS1, RCAN2, YWHAQP5, TSPAN4, AL035416.1, ABCG2, AC004828.1, EIF3H, LOC105372321, RNA5SP293,
HOGA1, WDR45B, NPM1P50, AC018730.1, MYH13, ANXA2, GNAQ, TOLLIP, WHAMMP4, LOC732229, RNU6-1125P, LHPP, AC067945.2, AC016382.1, GATA6, ENSG00000279538, DNAH9, AC069366.2, VANGL1, RNU6-490P, CLSTN1, ADCK1, IKZF4, ENSG00000228236, ENSG00000244259,
SPINT1-AS1, GAB4, ENSG00000256627, ENSG00000229815, ENSG00000215486, ENSG00000185275, CILK1, DLD, VNN1, RNU6-229P, ENSG00000179994, ENSG00000231371, MUSK, CPZ, AL161938.1, C4orf51, PPP6R3, ENSG00000259529, ALX3, RAB2B, NAA35, ENSG00000234624, SOX3, HAPLN3, LY86-AS1,
PTPRN2, GP1BB, AC005703.4, MIR4642, NPB, CHRM3-AS2, ENSG00000257576, ENSG00000215007, RNU7-156P, IGKV3D-7, AC010205.1, XYLB, QRFP, RBM20, RTN4IP1P1, TNFRSF25, ENSG00000269549, MUC3A, LACTB2, MIR4539, CYP3A7-CYP3A51P, JSRP1, ENSG00000185031, LOC124905173, ENSG00000259970,
PRELID3B, ENSG00000165121, DACT1, ENSG00000214031, RNU6-573P, PATL1-DT, ENSG00000259078, ENSG00000278962, NKILA, SLC9A7P1, MCM5, LINC00851, PRC1, ENSG00000226468, RNA5SP128, ADAM6, ZNF524, LINC00665, ENSG00000281855, RN7SL81P, AC092376.1, CRYZ, AC241644.3, ENSG00000227946, LZTS1,
ALG13, RN7SL698P, ENSG00000246095, WDR83, DDX19B, ENSG00000235021, GPR157, AL035409.1, TANGO2, LOC101928748, MCFD2, IGHD7-27, ENSG00000279164, LINC02475, ADA, BCRP3, ENSG00000257379, WWP2, ARRDC1-AS1, RN7SKP262, LOC100130018, H2AC10P, ENSG00000248693, ITLN2, NEK4,
MED4, IQCB1, ENSG00000214807, LRRC37A11P, PPAN-P2RY11, FOXF2, MIR579, ENSG00000235332, AC005614.1, SVOP, AC073941.1, RALGPS2, GPR65, ENSG00000273112, COX7CP4, TMSB4XP4, AC091946.1, CDC42, ZNF674, RNU1-38P, PZP, AL390294.1, ENSG00000231694, AC136624.1, AP001619.2,
SNORD17, HTR3E, AL355314.1, AADACL2, ENSG00000166984, RNU1-108P, ENSG00000268992, AC108134.3, LMLN, ENSG00000247049, ENSG00000243352, ENSG00000233716, NQO2-AS1, ENSG00000277876, LINC01923, OSMR, PAK6-AS1, SMIM17, LOC112268176, ENSG00000253370, AL110115.2, ENSG00000279960, MIR4669, DCAF5, ENSG00000253124,
KIF13A, AC004080.4, LOC124904634, FAM149DP, ENSG00000263460, KIF23, RNA5SP88, LINC02266, MIR33B, SLCO2A1, TRIM21, PPWD1, CDH4-AS1, RPL21P128, TMEM121, RAC1P7, PTPRC-AS1, AC007876.1, KRIT1, ENSG00000237130, CEP290, RPL35AP6, BTBD7P2, ATP6V0CP3, AC006270.1,
MIR4780, ENSG00000229944, ENSG00000273259, LINC02204, NMNAT2, LINC01873, MIR657, KRTAP9-9, SIX1, ENSG00000230621, ZMAT2, ENSG00000259962, SERPINE1, NIPSNAP1, NEK2-DT, TRIT1, ENSG00000260441, HMGN1P6, MYBPC1, TECTA, ENSG00000277320, CSRNP2, BCRP8, EFNA1, ENSG00000188459,
RPS19, LINC00462, ANKRD34A, ENSG00000243023, AC009630.2, RN7SKP233, CLEC4D, AC012640.1, PROP1, ENSG00000257687, ALAS1, AREG, TOP6BL, GAL3ST2, ENSG00000224001, CD79B, ENSG00000237514, HS2ST1, GOT2P7, ENSG00000267417, PGBD4, HMGN1P33, TAF5L, SKP2, LY96,
ENSG00000233860, PDIA6, PSMG3, SCGB2A2, GSEC, ENSG00000234568, DUSP16, ENSG00000215096, VIPR2, RNU6-386P, RN7SL132P, C7orf57, LILRA6, ENSG00000275675, UQCRBP2, ENSG00000249679, AC009137.2, XTBD1P3, RASSF10, KNL1, AL359921.2, ENSG00000197182, BNIP3P40, RNF103-CHMP3, SRSF2,
LINC02288, ZNF644, ENSG00000280083, EHD2, SLC9C2, AC008667.1, LIFR-AS1, RHPN1-AS1, AC254633.1, RNA5SP139, CYP4F8, TRMT6, ENSG00000279522, ENSG00000258895, H3P9, SPART, SCRN2, HTATSF1, ENSG00000235594, ZBBX, RNU2-2, ENSG00000244346, RAB39A, AC117373.1, MMP12P1,
AKAP11, MAP1LC3B, MEIS3P2, IFT140, EIF4EBP2, PEMT, STRA8, ENSG00000271029, ENSG00000237265, LINC00892, MIR642B, Z97192.3, KCTD12, PHF24, ENSG00000280247, BAIAP2-DT, TSPAN9, AC113398.2, ZDHHC15, AC126178.1, DNAJC15, AC068389.1, CTAGE11P, RN7SL521P, RN7SL261P,
ENSG00000249092, ENSG00000238199, AC009154.1, TRBVA, SOX18, AC026471.3, MIR148B, AC069209.1, TMEM171, ENSG00000279796, PARD6G, ENSG00000283097, UCHL3, LINC01781, ZNF787, AC009088.3, AC243312.1, LRRC71, AC103703.1, PAFAH1B3, ENSG00000280390, TRBV6-6, ENSG00000270234, AC112220.2, RNU6ATAC18P,
GAS8-AS1, RNU6-194P, ZC3H10, ENSG00000231334, GBP4, PATJ, AC021242.3, ENSG00000279277, ENSG00000196433, AC006435.3, ENSG00000248574, TRIM38, F7, SHANK2, AF129075.1, SLC6A1-AS1, AC073359.2, ZNF25, CSTA, PCDHB2, P4HA2, ENSG00000277124, OR10AE3P, RIPOR1, RNU6-511P,
SERPINB6, LOC100420514, ENSG00000279029, ENSG00000274242, LINC02465, RNVU1-3, IGLV3-22, AC012368.2, ZNF22-AS1, ENSG00000269622, HIRAP1, ENSG00000250282, LOC107987327, LOC105376892, MEF2C-AS1, WDR54, TSPOAP1-AS1, C19orf47, ENSG00000261793, SNORD118, ENSG00000260459, TUT7, AL136985.2, DEF8, AL049541.1,
MLH3, PLEKHH1, AP000757.2, SPATA6, BRCA2, ENSG00000278905, NTM, BCAR3, GPS1, RNA5SP225, RFC3, PRDM9, AL161669.3, ENSG00000259013, MAEA, LOC124902723, GIT1, CR1, ENSG00000250340, FAM209A, AL354861.3, RBAK-RBAKDN, LOC107986822, AC110769.2, ENTPD7,
ENSG00000274732, ENSG00000243974, VEGFA, HMGCS1, RNU5F-4P, ANKRD65, ENSG00000267475, FAM215A, RNU6-474P, GNG12-AS1, MIR3199-2, ENSG00000272989, TLCD1, ENSG00000247570, TBILA, GOLPH3L, RNU6-1324P, IGIP, ENSG00000217314, ENSG00000236942, PIANP, YPEL3-DT, KLHL7, ENSG00000264564, ENSG00000230607,
CATSPERH, RPL12P24, ENSG00000244490, LOC101929053, NDST3, CFAP418-AS1, AC003101.2, ENSG00000279684, ENSG00000249112, AL157700.1, AC007610.2, MIR6857, H3C6, STMN4, LOC124900542, RHOV, POLR3K, KIAA0753, BSX, AC108868.1, NKX2-8, ENSG00000235679, PCDHB9, ENSG00000250250, LILRA5,
RN7SL645P, WDR25, NIFKP1, DUSP3, LINC01350, TMCO5A, ENPP1, MFAP5, MAPDA, COL27A1, ENSG00000232709, AC005999.1, SCAMP1-AS1, ENSG00000219747, AP000350.5, TRIM80P, ENSG00000254712, GPR180, AC020914.1, DUSP18, AC021351.1, RNA5SP282, AC006357.1, AL671710.1, LOC100421087,
LINC00463, SNORA21B, EIF4B, ENSG00000233444, ALDH3A2, AC009229.2, ENSG00000251273, TPD52, TYRP1, PTPRB, PPP5C, LMNTD2, FADS6, AC012306.2, ENSG00000237864, VN1R103P, ENSG00000255966, RPL17P16, PPP1R12A-AS1, C1orf105, CRCP, ENSG00000273618, AC011473.2, LMTK1, LIN37,
IGLV7-43, ENSG00000253228, ENSG00000231840, NFS1, ENSG00000258815, RNU7-13P, ENSG00000228958, THAP6, ZMYND10, PSMB11, ENSG00000255050, FOXP2, UPK3A, TPBGL, OR4G1P, ENSG00000283402, STRA6, DNAJC10, TP53INP1, ENSG00000227873, ZBED6, AC137735.1, RNU6-732P, MIR548V, UNC5A,
LINC01943, MGLL, HMGN1P5, ENSG00000269130, SUMO2P14, PAX8-AS1, KSR1, TRAV11, RSRC1, ENSG00000273512, ENSG00000273734, AC087276.2, LRRC15, FOXO1, ENSG00000234108, ENSG00000239706, AC008115.1, CSTF2, AP5Z1, ENSG00000272400, LGALS8-AS1, BAZ1B, LINC02837, AC078795.1, NUDT7,
ING3, DHFR, AC087463.1, GAPDHP16, AC012360.2, SCFD1, ENSG00000249840, GGT5, ENSG00000260803, AC109597.2, ENSG00000235743, TULP2, ENSG00000234645, KRTCAP3, UBE2Q2P9, LINC00682, MSL1, AC138028.3, CTAGE10P, HELZ, HM13, LOC101927727, AL138900.1, MHENCR, OXLD1,
LOC101927609, PRAMEF4, RN7SL508P, H3P21, PHLPP2, RN7SL503P, CYSLTR2, FBXO5, ENSG00000280316, QPRT, MIR4777, MT-TT, LINC00347, ENSG00000266989, ITPKB-IT1, TRIM60, CLCA4-AS1, SLC38A9, ENSG00000282907, ADCY10, ENSG00000279048, LRRC31, AC120498.6, VPS26B, ENSG00000272933,
ENSG00000235669, AC106738.1, AL049536.1, LOC105369558, AC011676.4, HHATL-AS1, COLCA1, KRT41P, NDUFB11, COPS4, ENSG00000272772, ENSG00000141858, BST1, ZP3, EFCAB10, CELSR2, ATP7B, DNAJB9, PDGFD, LINC02160, AC027307.3, ENSG00000242602, HDIP1, AC067817.1, TRAPPC4,
AC008035.1, SEPTIN9-DT, AL132712.1, RFXANK, RPL7P3, TRGJ1, TNFAIP3, DUX4L34, H3C8, ENSG00000239293, HECTD2, ZNF705A, PHACTR4, FUZ, FAM169A, HOXA13, ENSG00000271697, CDH9, LINC-ROR, RNU6ATAC42P, IL15, ENSG00000275480, ANKRD35, CHADL, AL136115.1,
NRIP2, TANC1, ENSG00000250850, DGAT2, UTP14C, NOS2P1, PELI1, AL355300.1, MIR1255A, ENSG00000250529, APC, BEST3, ENSG00000241035, GCSAM, FCRL3-AS1, SPTBN2, LRRC7, NUTF2P4, CDC42P1, ENSG00000279983, HLA-DMA, ENSG00000257074, DGCR11, CCDC110, ENSG00000225990,
ZBTB18, AL137804.1, PGPEP1, ARRDC4, SOX12, RNU7-14P, ENSG00000224786, ENSG00000224442, YTHDF2, ESPL1, FBXL7, ENSG00000228181, RXFP3, LINC01681, WDR91, TRBV6-3, LINC00383, PPP2R5B, AC114763.2, ENSG00000229567, ATP6V1C1, ENSG00000217718, OR1G1, ENSG00000227179, CYCTP,
ENSG00000271985, KRTAP13-3, ENSG00000279756, ENSG00000283512, ZNF432, ENSG00000261190, AC091932.1, KRT32, AC005540.1, RBAKDN, AL590705.1, RN7SL344P, MFGE8, PDE1B, ENSG00000250968, MTND1P9, ESR1, RN7SL750P, MTND5P12, RNA5SP327, NDST1, FBXO17, ADAMTS10, PLCH2, SNORD112,
ENOSF1, CCDC27, LINC02097, TRIM49D2, GRK7, MARCOL, AC104119.1, NUCB2, TSEN15, ENSG00000280417, PNMA8A, AC004854.2, AMN, ENSG00000231293, TNFRSF4, RNU6-1026P, ZBED5, SIM1, CHMP2B, ACY1, NUDT5, RNH1, POLR3F, AC110603.1, OR3A1,
LAMC3, CIAO3, TKFC, AC010387.1, TRBV13, AC005828.2, AC100791.1, OR52H1, ENSG00000259984, MIR889, ENSG00000214867, TRIO, LINC00620, SDC3, LOC124900394, RNF135, CCDC85C, SMIM10L2B, ROBO4, HEATR1, ENSG00000213253, PRKAA1, ENSG00000272367, MRPS35P2, ENSG00000236216,
ACO2, ENSG00000232832, ADO, ENSG00000215326, DNAJC9-AS1, ENSG00000272104, MIR3126, TNFSF4, RNU4-62P, KLHDC7A, RNU6-997P, PNKD, RNU6-1093P, NOS3, IL1RAPL1, ZNF84-DT, ENSG00000258881, HOXC5, FIRRM, ENSG00000279399, AC068726.1, EIF4E, ZNF222, ME1, ACAT2,
IFT56, TP53BP1, STRIT1, LINC03106, ENSG00000280245, ENSG00000269859, IGDCC3, LOC100129554, ENSG00000231612, GPA33, DNAJA1P2, MIR487B, SLC44A4, ENSG00000244541, ENSG00000233118, ENSG00000271853, ENSG00000259115, ANXA10, RN7SL430P, AL645608.4, AL157817.1, MTND2P23, STX17, MIR504, CNTN3,
LOC124900316, ENSG00000279320, RNU6-487P, MTMR2, GYPC, ENSG00000220347, MIR4489, ENSG00000271128, GTF3C2, LINC01993, RNU6-197P, ENSG00000255830, EDN1, ENSG00000233467, LOC105371597, ENSG00000246250, RNU4-42P, ZC3H12A, MESP1, MECR, C4orf33, DRAM2, AL512274.1, BTRC, RNU6-55P,
AC142472.1, COL25A1, ENSG00000220871, AC091096.1, ADAR, ENSG00000251279, ASPG, PRSS53, TGFBR1, SNORD101, AC076968.1, RPL31P25, R3HDM1, ENSG00000184012, RNU6-651P, PPP1CC, AVPR1A, RNU6-1229P, SNORD7, AC022884.1, ENSG00000217120, RNU6-877P, RNU7-148P, ENSG00000249365, TTC4,
MIR4495, ZNF791, LCE2D, RN7SL93P, PARD3B, AC069280.1, AL031274.1, DAO, FAM86MP, SFRP5, KIZ, AC008440.3, ENSG00000233648, RNU6-586P, MRPL24, ENSG00000236349, ENSG00000225506, RNU6-1099P, ZNF99, ECSCR, AP002360.2, HBZP1, ENSG00000225442, TM4SF19-AS1, SLC25A33,
RPS2P38, GPR62, UGT1A11P, KLHL32, NKD1, RPSAP54, OR9A3P, ENSG00000225711, TMEM253, RNA5SP190, PSG10P, ENSG00000251529, RNU7-60P, ENSG00000239944, RN7SL806P, AC104260.1, AC092364.1, IGSF6, SHLD2P1, AC105935.2, HTR2A, PIK3CD-AS2, MSANTD2-AS1, DRC3, MIR6500,
PRKAR1B, CAPSL-DT, SCYL1, ENSG00000258806, ENSG00000274832, ENSG00000279837, ENSG00000230555, KIRREL1, ENSG00000234724, ZNF502, THAP11, TMEM239, ENSG00000235879, SLC51A, DYNLRB1, NSMCE4A, LINC01890, TCF25, AC025038.1, AC087588.2, LOC100420930, ENSG00000219930, BTN3A2, ENSG00000279276, TRMT5,
PGM3, RPL23P3, MT-RNR2, LOC124900351, COX4I1P2, ENSG00000271714, ROCK1P1, SCNN1B, CPSF1P1, TTN, DHX32, SPTSSA, PPDPFL, NCBP2-AS1, ENSG00000262147, ENSG00000270378, ENSG00000227607, NECTIN4, LMTK2, FCGR3B, ENSG00000242180, ENSG00000260451, RPS12, ART5, RNU6-622P,
RPL21P87, ING5, CYCSP42, ENSG00000234534, SNORA68, ENSG00000273009, CAPZB, ENSG00000228639, AC005480.1, ENSG00000272869, MIR5194, AC100778.2, OR6C1, NFAM1, HAPSTR2, ADGRF5, ENSG00000254333, DPRXP4, PSMB9, FTLP9, POU5F2, ACTP1, AC010528.1, ATF6B, AL161716.1,
GTF2F2, RPL32P24, AKR1C3, EPHA3, SNORD92, ENSG00000223509, CCR4, ENSG00000274500, SNW1, LINC01499, GSTA5, ENSG00000279768, IMPDH1, ITGB1BP2, RN7SKP22, RNU6-388P, ENSG00000250778, ENSG00000278083, LMBR1, PRKD2, ENSG00000231744, COQ10B, RNU6-740P, ENSG00000276109, NDUFB4P10,
METTL27, YAF2, PTRHD1, CABYRP1, KRT27, ALG10B, ENSG00000271240, ENSG00000206120, ENSG00000216687, AC005304.3, RPL23AP16, MNAT1, ENSG00000178836, AC127496.2, PTGDS, ENSG00000269352, MIR4432HG, RTN3, LINC02900, RFC5, FYRD1, U6, RPL18AP4, RPL21P116, CEP41,
SLC25A25, ENSG00000270110, KRT71, LINC00311, NBPF3, LINC02800, RNY4P14, UBE2D1, XPA, AL603839.1, ENSG00000269540, FADS2, PPP2CA, PTK2B, TBC1D22A-AS1, AC023824.1, HOXB1, RNA5SP244, DYNC1I1, ENSG00000244009, TASOR, ALG3, DGLUCY, AC136443.3, MSTO1,
TCF20, AC009831.3, ENSG00000281010, PISRT1, LINC00297, ENSG00000250658, ENSG00000236998, ENSG00000253507, LOC124904613, LOC124907978, RNU6-579P, AC011595.1, PLEKHA8P1, RNA5SP195, IL4I1, SGTB, ARFGEF2, CCNT1, RNU6-782P, ENSG00000229282, CYCSP23, MMP27, ENSG00000274409, SPR, TMPRSS11E,
ENSG00000224167, SNX30-DT, RPS27AP12, AL591167.1, AL391834.1, ENSG00000253563, CPSF6P1, ENSG00000258595, DCBLD2, ENSG00000232406, ENSG00000224322, MYOF, LY75, MRPL12, SC5D, COMMD8, GEMIN4, TMEM168, SEPTIN7P13, INAVA, ENSG00000229338, AC025475.1, LINC02368, SOX5, LOC102724624,
RNA5SP409, RHOJ, OR5G3, MIR1295B, AP000919.4, DDX11L17, AL354813.1, AC136628.4, MTMR1, AL355303.1, TDP1, STX10, ENSG00000277524, PPP1R7, ALKBH5, LRRC2, ENSG00000260440, ENSG00000228700, ZNF786, ENSG00000269032, HHIPL2, RCOR2, ENSG00000197582, C5AR1, ENSG00000279594
